# lethal congenital contracture syndrome 6

Organism: Danio rerio
Source: Alliance of Genome Resources disease annotations
Evidence codes: IEA electronic annotation

A lethal congenital contracture syndrome characterized by multiple flexion and extension contractures resulting from lack of fetal movements, severe polyhydramnios, and absent stomach that has material basis in homozygous mutation in the ZBTB42 gene on chromosome 14q32.

Associated genes (1):
- zbtb42 (zinc finger and BTB domain containing 42): implicated via orthology, IEA based on ZBTB42 (Hsa)

Identifier: DOID:0061262
Synonyms: LCCS6; ZBTB42-related condition
Parent terms: is a lethal congenital contracture syndrome
